dpy-27 (Chromosome condensation protein dpy-27)
Caenorhabditis elegans, TransmiR v3, ChIP-seq

Level 1: binding at a predicted promoter (72):
cel-mir-239a, cel-mir-2212, cel-mir-1824, cel-mir-4923a, cel-mir-799, cel-mir-240, cel-mir-62, cel-mir-48, cel-mir-4807, cel-mir-360, cel-mir-5595, cel-mir-788, cel-mir-2220, cel-mir-55b, cel-mir-75, cel-mir-4927, cel-mir-5592-1, cel-mir-5550, cel-mir-233, cel-mir-8192, cel-mir-4923b, cel-mir-254, cel-mir-4938, cel-mir-356a, cel-mir-51,
cel-mir-796, cel-mir-787, cel-mir-53, cel-mir-1829c, cel-mir-4921, cel-mir-4925, cel-mir-86, cel-mir-786, cel-mir-82, cel-mir-4936, cel-mir-239b, cel-mir-4810b, cel-mir-249, cel-mir-34, cel-mir-8205, cel-mir-4810a, cel-mir-5549, cel-mir-60, cel-mir-8190, cel-mir-52, cel-mir-354, cel-mir-8186-1, cel-mir-230, cel-mir-1832a, cel-mir-84,
cel-mir-237, cel-mir-1018, cel-mir-2216, cel-mir-1828, cel-mir-2221, cel-mir-8211, cel-mir-4812, cel-mir-8196b, cel-mir-1830, cel-mir-243, cel-mir-1829a, cel-mir-4809, cel-mir-8196a, cel-mir-271, cel-mir-1819, cel-mir-63, cel-mir-246, cel-mir-5592-2, cel-mir-793, cel-mir-5552, cel-mir-1829b, cel-mir-4808

Level 2: binding at a promoter supported by high-throughput data (25):
cel-let-7, cel-mir-2215, cel-mir-229, cel-mir-241, cel-mir-264, cel-mir-35, cel-mir-36, cel-mir-37, cel-mir-38, cel-mir-39, cel-mir-392, cel-mir-40, cel-mir-41, cel-mir-47, cel-mir-49, cel-mir-54, cel-mir-55, cel-mir-56, cel-mir-64, cel-mir-65, cel-mir-66, cel-mir-73, cel-mir-74, cel-mir-800, cel-mir-8186-2
